phospholipid dephosphorylation
Aspergillus nidulans FGSC A4, Gene Ontology annotations

The process of removing one or more phosphate groups from a phosphorylated lipid, any member of a group of substances soluble in lipid solvents but only sparingly soluble in aqueous solvents.

Identifier: GO:0046839
Parent terms: is a dephosphorylation; is a lipid modification
Child terms with annotated genes: phosphatidylinositol dephosphorylation (10)
Aspect: biological process
Evidence codes: IBA biological aspect of ancestor

Genes annotated directly: involved in, IBA (4):
- ANIA_01292 (phosphatase PAP2 family protein)
- ANIA_01671 (phosphatase PAP2 family protein)
- ANIA_02124 (phosphatase PAP2 family protein)
- ANIA_02688 (PAP2 domain protein)

Further genes annotated to more specific terms (10):
- AN1769
- ANIA_00392 (endonuclease/exonuclease/phosphatase family protein)
- ANIA_00925 (SacI domain protein)
- ANIA_03841 (putative phosphoinositide phosphatase (Sac1))
- ANIA_07314 (phosphatidylinositol-3,5-bisphosphate 5-phosphatase)
- ANIA_07745 (phosphatase family protein)
- ANIA_08053 (putative inositol polyphosphate phosphatase)
- ANIA_08288 (SacI domain and endonuclease/exonuclease/phosphatase family protein)
- ANIA_11023 (putative inositol 5-phosphatase)
- qutG
